DISULFIRAM
Homo sapiens, Harmonizome dataset DGIdb Drug Targets 2026

An organic disulfide that is 1,1'-[disulfanediylbis(carbonothioylimino)]diethane substituted by ethyl groups at the N atom. An EC 1.2.1.3 [aldehyde dehydrogenase (NAD+)] inhibitor, it is used as an alcohol deterrent. (Chemical Entities of Biological Interest Ontology, CHEBI_4659)

Link: https://dgidb.org/results?searchType=drug&searchTerms=DISULFIRAM
Set type: drug
Association: protein-drug associations by data aggregation and curation
Measurement: association by data aggregation

Genes (41):
- ALDH3A2 (aldehyde dehydrogenase 3 family member A2)
- ALDH2 (aldehyde dehydrogenase 2 family member)
- ALDH3A1 (aldehyde dehydrogenase 3 family member A1)
- ANKK1 (ankyrin repeat and kinase domain containing 1)
- TPH2 (tryptophan hydroxylase 2)
- GGT1 (gamma-glutamyltransferase 1)
- MTHFR (methylenetetrahydrofolate reductase)
- TSPO (translocator protein)
- GFAP (glial fibrillary acidic protein)
- CBFB (core-binding factor subunit beta)
- RUNX1 (RUNX family transcription factor 1)
- SLC6A3 (solute carrier family 6 member 3)
- OPRD1 (opioid receptor delta 1)
- SLC6A4 (solute carrier family 6 member 4)
- ADRA1A (adrenoceptor alpha 1A)
- THPO (thrombopoietin)
- AGTR1 (angiotensin II receptor type 1)
- NFKB1 (nuclear factor kappa B subunit 1)
- RGS4 (regulator of G protein signaling 4)
- DRD2 (dopamine receptor D2)
- MPHOSPH8 (M-phase phosphoprotein 8)
- PPARD (peroxisome proliferator activated receptor delta)
- HSP90AA1 (heat shock protein 90 alpha family class A member 1)
- ADRB2 (adrenoceptor beta 2)
- MTOR (mechanistic target of rapamycin kinase)
- CBX1 (chromobox 1)
- PLK1 (polo like kinase 1)
- CYP2C19 (cytochrome P450 family 2 subfamily C member 19)
- HPGD (15-hydroxyprostaglandin dehydrogenase)
- CYP1A2 (cytochrome P450 family 1 subfamily A member 2)
- ATAD5 (ATPase family AAA domain containing 5)
- ALDH1A1 (aldehyde dehydrogenase 1 family member A1)
- HSD17B10 (hydroxysteroid 17-beta dehydrogenase 10)
- CYP2C9 (cytochrome P450 family 2 subfamily C member 9)
- KDM4A (lysine demethylase 4A)
- GMNN (geminin DNA replication inhibitor)
- VDR (vitamin D receptor)
- NFE2L2 (NFE2 like bZIP transcription factor 2)
- EHMT2 (euchromatic histone lysine methyltransferase 2)
- CYP3A4 (cytochrome P450 family 3 subfamily A member 4)
- AR (androgen receptor)
